Organism: Homo sapiens
Source: Enrichr library lncHUB lncRNA Co-Expression
Set type: genes whose expression correlates most with the named gene across public RNA-seq samples
Resource: https://amp.pharm.mssm.edu/lnchub/

Genes (100):
- ADGRE2 (adhesion G protein-coupled receptor E2)
- AGO3 (argonaute RISC catalytic component 3)
- AGO4 (argonaute RISC component 4)
- ANKRD36B (ankyrin repeat domain 36B)
- ANKRD44 (ankyrin repeat domain 44)
- ARID1B (AT-rich interaction domain 1B)
- ARL17A (ARF like GTPase 17A)
- ARL17B (ARF like GTPase 17B)
- ARRDC5 (arrestin domain containing 5)
- ATG16L2 (autophagy related 16 like 2)
- ATP8B4 (ATPase phospholipid transporting 8B4 (putative))
- BIN2 (bridging integrator 2)
- BTBD18 (BTB domain containing 18)
- C11orf21 (chromosome 11 open reading frame 21)
- CARD8 (caspase recruitment domain family member 8)
- CCDC200 (coiled-coil domain containing 200)
- CCNL1 (cyclin L1)
- CD160 (CD160 molecule)
- CD33 (CD33 molecule)
- CNTRL (centriolin)
- CSF3R (colony stimulating factor 3 receptor)
- DENND3 (DENN domain containing 3)
- DNAH1 (dynein axonemal heavy chain 1)
- DOCK2 (dedicator of cytokinesis 2)
- DOCK8 (dedicator of cytokinesis 8)
- EBLN2 (endogenous Bornavirus like nucleoprotein 2)
- FAM186B (family with sequence similarity 186 member B)
- FLT3 (fms related receptor tyrosine kinase 3)
- GAB3 (GRB2 associated binding protein 3)
- GAPT (GRB2 binding adaptor protein, transmembrane)
- GCNT7 (glucosaminyl (N-acetyl) transferase family member 7)
- HACD4 (3-hydroxyacyl-CoA dehydratase 4)
- HELB (DNA helicase B)
- HELZ (helicase with zinc finger)
- HSH2D (hematopoietic SH2 domain containing)
- INO80D (INO80 complex subunit D)
- INPP5D (inositol polyphosphate-5-phosphatase D)
- IRAK3 (interleukin 1 receptor associated kinase 3)
- ITGA4 (integrin subunit alpha 4)
- KANSL1 (KAT8 regulatory NSL complex subunit 1)
- KMT2A (lysine methyltransferase 2A)
- KMT2D (lysine methyltransferase 2D)
- LINGO3 (leucine rich repeat and Ig domain containing 3)
- LRRC37A (leucine rich repeat containing 37A)
- LRRC37A2 (leucine rich repeat containing 37 member A2)
- MACROH2A1 (macroH2A.1 histone)
- MDM4 (MDM4 regulator of p53)
- MIS18BP1 (MIS18 binding protein 1)
- MPHOSPH9 (M-phase phosphoprotein 9)
- NCKAP1L (NCK associated protein 1 like)
- NFE2 (nuclear factor, erythroid 2)
- NKTR (natural killer cell triggering receptor)
- NPIPB5 (nuclear pore complex interacting protein family member B5)
- NPIPB6 (nuclear pore complex interacting protein family member B6)
- NPIPB8 (nuclear pore complex interacting protein family member B8)
- NPIPB9 (nuclear pore complex interacting protein family member B9)
- NUTM2G (NUT family member 2G)
- OCLM
- OGT (O-linked N-acetylglucosamine (GlcNAc) transferase)
- P2RY8 (P2Y receptor family member 8)
- PAN3 (poly(A) specific ribonuclease subunit PAN3)
- PARVG (parvin gamma)
- PEAK3 (PEAK family member 3)
- PIK3CG (phosphatidylinositol-4,5-bisphosphate 3-kinase catalytic subunit gamma)
- PIKFYVE (phosphoinositide kinase, FYVE-type zinc finger containing)
- POLG2 (DNA polymerase gamma 2, accessory subunit)
- PRAM1 (PML-RARA regulated adaptor molecule 1)
- RAB44 (RAB44, member RAS oncogene family)
- RASGRP2 (RAS guanyl releasing protein 2)
- RC3H1 (ring finger and CCCH-type domains 1)
- RGL4 (ral guanine nucleotide dissociation stimulator like 4)
- RGS18 (regulator of G protein signaling 18)
- RSKR (ribosomal protein S6 kinase related)
- S100Z (S100 calcium binding protein Z)
- SIRPB2 (signal regulatory protein beta 2)
- SLC22A16 (solute carrier family 22 member 16)
- SPATA31G1 (SPATA31 subfamily G member 1)
- SPDYE1 (speedy/RINGO cell cycle regulator family member E1)
- SPDYE16 (speedy/RINGO cell cycle regulator family member E16)
- SPDYE2 (speedy/RINGO cell cycle regulator family member E2)
- SPDYE21 (speedy/RINGO cell cycle regulator family member E21)
- SPDYE2B (speedy/RINGO cell cycle regulator family member E2B)
- SPDYE3 (speedy/RINGO cell cycle regulator family member E3)
- SPDYE5 (speedy/RINGO cell cycle regulator family member E5)
- SPDYE6 (speedy/RINGO cell cycle regulator family member E6)
- SPDYE8 (speedy/RINGO cell cycle regulator family member E8)
- SPDYE9 (speedy/RINGO cell cycle regulator family member E9)
- SPN (sialophorin)
- TEC (tec protein tyrosine kinase)
- TET2 (tet methylcytosine dioxygenase 2)
- TEX52 (testis expressed 52)
- TNRC6B (trinucleotide repeat containing adaptor 6B)
- TSSK4 (testis specific serine kinase 4)
- TUT4 (terminal uridylyl transferase 4)
- WDFY2 (WD repeat and FYVE domain containing 2)
- ZMYM6 (zinc finger MYM-type containing 6)
- ZNF207 (zinc finger protein 207)
- ZNF70 (zinc finger protein 70)
- ZNF808 (zinc finger protein 808)
- ZNF852 (zinc finger protein 852)

Gene set: LATS2-AS1
